Transcription factor: ZNF547 (zinc finger protein 547)
Species: Homo sapiens
Database: ChEA3 tissue library, lymphatic
Content: genes co-expressed with the factor in samples of this tissue

Co-expressed genes (300):
ZNF195, ABCA11P, PDE6D, ZSCAN21, AC093838.4, OXSM, CATSPERH, ZBED8L, HARS2, KPNA1, ZNF726, ZHX1-C8orf76, WDCP, ZSCAN9, AC138744.2, ZNF256, GP6, ZDHHC6, CTC-448F2.6, FASTKD5, SERPINB8, ZNF17, POLE2, CNTF, STRADA,
FASTKD3, ZNF354A, ZSCAN26, ASNS, PSMA3, FCF1P2, UPRT, ZNF830, CCHCR1, MTERF3, ZSCAN16, RTN4IP1, DERL2, ZNF138, MTCP1, CUZD1, RP11-170L3.4, NEMP1, SWT1, AK4P1, MRFAP1L1, SLAMF7, AGK, FPGT, RBM45,
RP11-248J23.7, TIPRL, ZNF749, CD274, ALG2, HNRNPA1P50, IDI1, GEMIN7, SOCS5P4, POC5, ZNF224, NDUFAF7, DSTNP2, FAM209B, NAT1, RP11-271C24.3, AOC2, SAXO6, KBTBD8, MAPDA, TICAM2, ERMARD, DHX16, LRR1, RP11-162A12.3,
SRSF10P1, ELOCP19, GPAT3, TSEN15, NUP42, TIGD7, IRAK2, NRM, RP4-635E18.9, C1GALT1P1, UQCC6, GJB7, RP11-91P24.1, GTF2IP23, TGM5, ANKRD49, EDC3, CCL3, KYAT3, ARPC3P2, RP1-145M24.1, CHCHD4, KARS1, FANCL, ZCCHC8,
ASNSP1, SLC25A46, EIF2B1, ARL4AP1, CHAC2, RNF4, GYS1, BAK1, RPL23AP23, ERI1, MAIP1, SLC35G1, RP11-111K18.1, IRF5, VPS26BP1, CSF2RB, PSME2, GPR151, ZNF184, TRMT61B, XKR3, RPL5P30, GOLGA8CP, TMEM217, HARS1,
AK2, ZNF274, AC073063.10, HAVCR2, MTHFSD, EXOSC1, PPP2R3C, PPIL1, PSMA1, GLO1, ABHD10, MIS12, SHLD3, MARS2, CPSF3, MED7, THOC1, COPS3, RP11-686D22.3, CDCA4P1, WDR54, CIAO2A, ARID3B, VCF1, ELP5,
HROB, GLRXP3, TCF19, RP11-1072C15.1, RANP4, CIAO1, HASPIN, BORA, CAPZA1, MTRES1, RNF34, GEMIN8, TRAF3, ORC2, ARHGEF33, ZNF613, CCL22, MPV17, CAMKMT, SNX5, ATP23, ATPAF2, GPR84, AC138517.4, TMPOP2,
GALNT4, C11orf71, MSANTD2, CNTD1, RSL24D1P11, MTRF1, FBXO6, LL0XNC01-116E7.5, CRISPLD1, CSTF2, AC010150.1, REEP5, CNOT8, ITGB1BP2, CORO7-PAM16, SLAMF1, DUS4L, ISOC1, CCL1, DEDD, CORT, TMEM60, SNX32, CTSH, DDX43,
RPL31P3, ENPP6, ACTG1P24, PDZD11, LPXN, ZNF551, SLC23A3, DDX18P5, ENOPH1, PSMD11, MB21D2, DPP4, CTD-2510F5.6, KCNRG, SMOX, ORMDL1, RNF157, MAP3K7, RP11-170N16.2, TOR1A, SMIM9, YARS1, POC1B, TSG101, TEDC2,
TIFA, SMNDC1, RP11-366M4.11, NOP16, PIGH, BUB3, CCR1, EXOG, ZNF736P9Y, RP11-367E12.4, ZNF84, RP11-540B6.2, RP13-685P2.7, BNIP1, ZNF597, CCR5, ZNF625-ZNF20, CD58, CYP1A1, EBP, POP1, ARV1, EEF1AKMT2, NDFIP2, AAGAB,
PDE4B, SLC25A36P1, PTGER3, MTERF2, PRMT6, SFXN1, SRGN, MTFR2, HNRNPA1P35, TMEM86A, GTF2H1, PRR3, CTC-412M14.5, PSMD14, FTH1P24, ECHDC1, APOO, RP11-227D13.2, NT5CP1, CH17-258A22.4, SASS6, ZNF584, PPHLN1, AC004893.10, RP11-22B23.1,
NCF4, RP11-927P21.5, MAD2L1BP, ELAC1, GNPAT, MTND1P11, ZNF530, RGS6, ELOVL5, GBA1LP, GTF2F2, MRPS6, GAPDHP21, FABP2, PROX2, RP11-615J4.4, RCBTB1, GFM2, UBE2D3, TIGD6, PSTPIP2, METTL18, USB1, GZMB, GZMA
